Organism: Candida albicans SC5314
Source: Gene Ontology annotations
Aspect: biological process
Evidence codes: IBA biological aspect of ancestor; IEA electronic annotation

Genes annotated directly (2):
- DUT1 (bifunctional dITP/dUTP diphosphatase): acts upstream of or within, IEA | involved in, IBA
- CAALFM_C114310WA (deoxycytidine monophosphate deaminase): involved in, IBA

GO term: dUMP biosynthetic process
The chemical reactions and pathways resulting in the formation of dUMP, deoxyuridine monophosphate (2'-deoxyuridine 5'-phosphate).
Identifier: GO:0006226
Synonyms: dUMP anabolism; dUMP biosynthesis; dUMP formation; dUMP synthesis
Parent terms: is a pyrimidine deoxyribonucleoside monophosphate biosynthetic process; is a pyrimidine deoxyribonucleotide biosynthetic process; is a dUMP metabolic process
